Organism: Homo sapiens
Source: Enrichr library Rummagene kinases
Set type: gene sets mined from supplementary tables of open-access papers
Resource: https://rummagene.com/

Genes (91):
SIGLEC6, PRKCA, CXCL1, EPHA1, GSTM3, BPI, SMPD1, IL1RN, LAG3, TNFAIP3, IL7R, UGT1A6, JUND, ITIH1, ERBB3, NME2, CXCL3, NME1-NME2, GPD1, CTRB1, IGFBP3, PLCG2, IGFBP2, STMN1, ARF4,
AKR1C3, VCAM1, PLCG1, ITIH2, ENDOU, AMY2A, MX2, LBP, NT5E, AKR1C2, IMPDH1, SPINK2, ENG, AMY2B, IBSP, CAPN2, PTN, CCL3L1, CCL3L3, PSMB1, LGALS3, TYMP, AMY1A, GM2A, ANXA7,
TNFRSF1A, PZP, CR2, CEL, CSRP1, TGM2, UGT1A1, CXCL2, MSR1, CD72, NPPB, CCL3, AKR1C1, CCL18, COL9A1, TAC1, LPO, TPSAB1, TNFRSF1B, FGF7, RAB5A, AMY1C, CR1, AKR1C4, IFNAR1,
ITGA2, TCN2, AMY1B, FAH, OGN, PAM, CTRB2, MX1, MDK, BMP7, NTF3, AOC1, TPSB2, NME2P1, CD33, CR1L

Set: PMC10315832-Datasheet1.pdf-6-FER FER
Study: PMC10315832
